GO term: negative regulation of late endosome to lysosome transport
Species: Gallus gallus
Database: Gene Ontology annotations
Description: Any process that stops, prevents or reduces the frequency, rate or extent of late endosome to lysosome transport.
Identifier: GO:1902823
Synonyms: down regulation of late endosome to lysosome transport; down-regulation of late endosome to lysosome transport; downregulation of late endosome to lysosome transport
Parent terms: is a regulation of late endosome to lysosome transport; is a negative regulation of vacuolar transport
Regulates: negatively regulates late endosome to lysosome transport
Aspect: biological process
Evidence codes: IEA electronic annotation

Genes annotated directly (1):
- VPS35 (VPS35 retromer complex component): involved in, IEA
